# beta-carotene metabolic process

Organism: Gallus gallus
Source: Gene Ontology annotations
Aspect: biological process
Evidence codes: IDA direct assay

The chemical reactions and pathways involving beta-carotene.

Genes annotated directly (1):
- BCO1 (beta-carotene oxygenase 1): involved in, IDA (occurs in intestine) PMID:12468597

Identifier: GO:1901810
Synonyms: beta-carotene metabolism
Parent terms: is a carotenoid metabolic process; is a carotene metabolic process
